# ZNF354C (zinc finger protein 354C)

Organism: Homo sapiens
Source: ChEA3 tissue library, upper GI
Content: genes co-expressed with the factor in samples of this tissue

Co-expressed genes (300):
OTX2, AC008280.1, CTD-2528L19.3, RP11-644F5.17, RPL7P31, KIF4B, PPIAP11, RP11-218F4.2, CMTM1, ID2, AC093716.1, ABCG2, RP11-1134I14.2, HNRNPCP1, RBMX2P5, RP11-278C7.1, QSER1, AC004692.5, RP11-113A11.1, CCN2, PFN4, RPS3AP43, RP13-1032I1.10, ZNF491, RPL7P10,
RPS29P6, ZNF582, RPL26P3, CSMD2, RP11-281O15.7, IGLL3P, CH17-296N19.1, DLGAP5, KRT18P61, PARPBP, GAS2L3, SUMO2P17, ARHGAP19, PDGFRA, SMCHD1, METTL4, RP11-402J6.3, STAC2, PARS2, PMS2P7, RAD51AP1, FNDC3A, RP11-90P5.1, RUMY1, LRR1,
PAG1, DIAPH3, AC016691.2, SP9, INSL3, ANKRD20A18P, VCAN, RPL21P13, ARL13B, OR6R2P, PIWIL1, RP11-255H23.2, GNB4, PSRC1, FBN1, MICA, PHOSPHO2, CENPC, FAM76B, ESRRAP2, PTAR1, HMGB2, FAT4, AC243687.1, ERCC6,
PPIP5K2, AHR, RDH10, RPL18AP2, FSTL1, RP11-768G7.1, RP11-369G6.2, LZTS2, ST13P2, CSTF2T, METTL15P1, LIN54, TRPC3, VPS13B, HNRNPCP8, RP11-177C12.4, KARS1P1, RP11-226L15.1, SCN1A, H1-3, AC023271.1, NIN, RP11-512G4.1, PTCHD3P2, DDX43P2,
MED20, PCMTD1P7, UQCRFS1P2, RP11-158N24.1, USP2, ARPC4-TTLL3, FABP5P11, FBN2, ATP5MC2P3, FREM1, RPL26P34, NOAZFP, RP11-296E7.1, UBE2T, PSG11, ASNSD1, KLHL15, AP000436.4, EIF2AK3, RPL22L1, RP11-445N18.3, OR7E5P, RPSAP66, APOLD1, RASSF8,
RP11-424C20.2, SLC5A5, SLC9A5, RP11-131J4.12, NCOA2, OR52A1, IQCF1, CACNG3, MAGEB3, LDHBP2, QTMAN, RP11-1046B16.1, RPL23AP41, AC008065.1, STX19, NAA40, CYP2J2, FNIP1, AC017081.2, PCDHB3, IL12RB1, KIAA1614, ZNF69, NUF2, H2AC7,
NDNF, CTD-3214H19.12, KRTAP4-16, TMEM150B, SVEP1, MYCT1, BACH1, SACS, PHF3, RARS2, RP11-730B22.1, DBF4, CTA-351J1.1, RPL29P30, PEBP4, AC108938.5, ASPM, FOXB1, AKR1D1, KNL1, TMEM140, CLCC1, SFT2D3, CEP85L, CLNS1A,
HNRNPH1, USP9YP3, CDK6, COL14A1, STAG1, RPL36P4, ZSCAN26, SDHAF2, CTD-2116N17.1, TMIGD2, PROM1, RP11-10G12.2, FAM180B, RP11-548K12.6, ADAMTS12, CIP2A, NUDT19P5, SYPL2, RPL7P32, RP11-198M15.1, ZNF209P, ANP32E, IGHV3OR16-13, FRG1FP, LONRF2P2,
RP13-461N9.2, CAMK2D, ADAMTS7, SLC35F5, GTF2IP3, CTB-187L3.1, ZNF367, RP11-341D18.5, REST, MAGOHB, ANKRD50, CDV3P1, AC027612.4, RBSN, RP11-259G18.1, NOC2LP1, ZNF419, CCDC88A, RAD51AP1P1, TMEM168, CCDC18, ABC13-47488600E17.1, IL17D, F5, H2BC27P,
RP11-798K23.5, CEACAM3, SLC25A42, ZKSCAN8, RP11-557J10.3, BPIFB5P, EIF4A1P13, RPL23AP35, SHLD2P2, BLTP1, CST12P, RP11-317G22.2, SCLT1, SNRPCP8, TATDN1P1, NMD3P1, RP11-616L12.4, SYCE1, AC005795.1, RP11-30P6.1, HNRNPMP1, DUTP8, MRPS17P1, RP11-618M23.1, CIBAR1P1,
OR2A42, CTD-2370N5.3, UBR3, PRR13P5, RIMBP3C, CTC-458A3.1, RP5-875O13.7, KRTAP24-1, CTC-429P9.4, MPDZ, RP13-383K5.4, SKINT1L, CH17-60O17.7, CTD-3035D6.1, ZNF460, CICP7, RP1-47A17.1, SAR1B, CTD-2270N23.1, ZSCAN20, ITGA9, RP11-200A13.2, RP11-34P13.15, AC004953.1, RPL5P23,
RP11-644F5.10, TNFAIP6, DPH3P1, LZTS1, CEACAM8, M6PR, CCND2, RPL35AP35, LIFR, XRN1, VWC2, RP11-498M14.1, HSPE1P13, PALM3, TLE1P1, SRF, TOP2A, TMTC2, RUMY3, NELFE, RPL23AP19, COL4A3, FREM2, ETNPPL, ARRDC3
